Organism: Homo sapiens
Source: DIANA-TarBase v9

Targets supported by qCLASH (1):
RPL36A

microRNA: hsa-miR-6879-3p
